Organism: Mus musculus
Source: miEAA, miRWalk GO mature

microRNAs (9):
mmu-miR-9-5p mmu-miR-340-5p mmu-miR-149-5p mmu-miR-124-3p mmu-miR-140-5p mmu-miR-34b-5p mmu-miR-27b-3p mmu-miR-15a-5p mmu-miR-17-5p

microRNA set: GO2000107 negative regulation of leukocyte apoptotic process
